Set: hsa
Species: Homo sapiens
Database: Harmonizome dataset GeneRIF Biological Term Annotations
Set type: biological term
Association: gene-biological term associations from literature-supported statements describing functions of genes
Measurement: association by literature curation

Genes (15):
- FCGRT (Fc gamma receptor and transporter)
- HIF1A (hypoxia inducible factor 1 subunit alpha)
- ITGAM (integrin subunit alpha M)
- FGG (fibrinogen gamma chain)
- FGA (fibrinogen alpha chain)
- TGFB1 (transforming growth factor beta 1)
- FN1 (fibronectin 1)
- CD24 (CD24 molecule)
- FGB (fibrinogen beta chain)
- CCN2 (cellular communication network factor 2)
- IL2 (interleukin 2)
- SPN (sialophorin)
- APP (amyloid beta precursor protein)
- ALB (albumin)
- GP1BA (glycoprotein Ib platelet subunit alpha)
